Organism: Rattus norvegicus
Source: Gene Ontology annotations
Aspect: biological process
Further genes annotated only to more specific terms: 457
Evidence codes: IEA electronic annotation; IEP expression pattern

Genes annotated directly (1):
- Nos3 (nitric oxide synthase 3): involved in, IEP PMID:19717731

Genes annotated directly: involved in, IEA (6):
Bcl2l1, Mstn, Nr3c1, Nr3c2, Pgr, Rps6kb1

GO term: response to ketone
A response that results in a state of tolerance to ketone.
Identifier: GO:1901654
Parent terms: is a response to oxygen-containing compound
Child terms with annotated genes: response to progesterone (81); response to vitamin K (8); response to testosterone (97); response to hydroxyisoflavone (21); response to prostaglandin E (37); response to cycloheximide (8); response to corticosterone (51); response to cortisone (4); response to cortisol (11); response to methylglyoxal (9); response to dexamethasone (124); response to prostaglandin D (7); response to rapamycin (11); response to fenofibrate (3); cellular response to ketone (208); response to ketamine (3); response to dehydroepiandrosterone (4); response to 11-deoxycorticosterone (2); response to aldosterone (34); response to forskolin (32); response to wortmannin (10); response to phorbol 13-acetate 12-myristate (29); response to curcumin (10); response to rotenone (4)
